# Hermansky-Pudlak syndrome 4

Organism: Homo sapiens
Source: Alliance of Genome Resources disease annotations
Evidence codes: IAGP association of genotype and phenotype; IEA electronic annotation

A Hermansky-Pudlak syndrome that has material basis in homozygous or compound heterozygous mutation in the HPS4 gene on chromosome 22q12.1.

Associated genes (1):
- HPS4 (HPS4 biogenesis of lysosomal organelles complex 3 subunit 2): implicated, IAGP | implicated via orthology, IEA based on Hps4 (Mmu)

Identifier: DOID:0060542
Synonyms: HPS4; HPS4-RELATED CONDITION
Parent terms: is a Hermansky-Pudlak syndrome
